Organism: Homo sapiens
Source: miEAA, NPInter mature

microRNAs (1):
hsa-miR-16-1-3p

microRNA set: IL36RN
